glutamin-(asparagin-)ase activity
Pseudomonas aeruginosa PAO1, Gene Ontology annotations

Catalysis of the reactions: H2O + L-glutamine = NH4 + L-glutamate; and H2O + L-asparagine = NH4 + L-aspartate.

Identifier: GO:0050417
Synonyms: glutaminase-(asparagin-)ase activity
Parent terms: is a hydrolase activity, acting on carbon-nitrogen (but not peptide) bonds, in linear amides
Aspect: molecular function
Evidence codes: IEA electronic annotation

Genes annotated directly (1):
- ansB (glutaminase-asparaginase): enables, IEA
